Organism: Homo sapiens
Source: Enrichr library Rummagene kinases
Set type: gene sets mined from supplementary tables of open-access papers
Resource: https://rummagene.com/

Genes (100):
- ASCL1 (achaete-scute family bHLH transcription factor 1)
- ATF4 (activating transcription factor 4)
- BCL6 (BCL6 transcription repressor)
- CBX7 (chromobox 7)
- CDK2 (cyclin dependent kinase 2)
- CDK7 (cyclin dependent kinase 7)
- CEBPA (CCAAT enhancer binding protein alpha)
- CENPA (centromere protein A)
- CTCF (CCCTC-binding factor)
- E2F1 (E2F transcription factor 1)
- EGR2 (early growth response 2)
- ERG (ETS transcription factor ERG)
- ESRRA (estrogen related receptor alpha)
- ETV1 (ETS variant transcription factor 1)
- EZH2 (enhancer of zeste 2 polycomb repressive complex 2 subunit)
- FLI1 (Fli-1 proto-oncogene, ETS transcription factor)
- FOXM1 (forkhead box M1)
- GATA2 (GATA binding protein 2)
- GATA6 (GATA binding protein 6)
- H2AX (H2A.X variant histone)
- HDAC1 (histone deacetylase 1)
- HMGA1 (high mobility group AT-hook 1)
- IKZF1 (IKAROS family zinc finger 1)
- IRF5 (interferon regulatory factor 5)
- JARID2 (jumonji and AT-rich interaction domain containing 2)
- KDM1A (lysine demethylase 1A)
- KDM3A (lysine demethylase 3A)
- KDM5B (lysine demethylase 5B)
- KDM6B (lysine demethylase 6B)
- KLF5 (KLF transcription factor 5)
- LMNB1 (lamin B1)
- LMO2 (LIM domain only 2)
- MAF (MAF bZIP transcription factor)
- MAFF (MAF bZIP transcription factor F)
- MECP2 (methyl-CpG binding protein 2)
- MED12 (mediator complex subunit 12)
- MITF (melanocyte inducing transcription factor)
- MXI1 (MAX interactor 1, dimerization protein)
- MYB (MYB proto-oncogene, transcription factor)
- MYBL2 (MYB proto-oncogene like 2)
- MYH11 (myosin heavy chain 11)
- NCAPG (non-SMC condensin I complex subunit G)
- NFIC (nuclear factor I C)
- NFYB (nuclear transcription factor Y subunit beta)
- NOTCH1 (notch receptor 1)
- NR1H2 (nuclear receptor subfamily 1 group H member 2)
- NR2F1 (nuclear receptor subfamily 2 group F member 1)
- PAX6 (paired box 6)
- PBX1 (PBX homeobox 1)
- PML (PML nuclear body scaffold)
- POLR3A (RNA polymerase III subunit A)
- POLR3D (RNA polymerase III subunit D)
- PPARG (peroxisome proliferator activated receptor gamma)
- RB1 (RB transcriptional corepressor 1)
- RBL2 (RB transcriptional corepressor like 2)
- RCOR1 (REST corepressor 1)
- RNF2 (ring finger protein 2)
- RUNX1 (RUNX family transcription factor 1)
- RXRA (retinoid X receptor alpha)
- SAP30 (Sin3A associated protein 30)
- SMAD1 (SMAD family member 1)
- SMAD2 (SMAD family member 2)
- SMAD3 (SMAD family member 3)
- SMARCA4 (SWI/SNF related BAF chromatin remodeling complex subunit ATPase 4)
- SMARCB1 (SWI/SNF related BAF chromatin remodeling complex subunit B1)
- SMARCC1 (SWI/SNF related BAF chromatin remodeling complex subunit C1)
- SMC1A (structural maintenance of chromosomes 1A)
- SMC3 (structural maintenance of chromosomes 3)
- SOX2 (SRY-box transcription factor 2)
- SOX4 (SRY-box transcription factor 4)
- SOX9 (SRY-box transcription factor 9)
- SSRP1 (structure specific recognition protein 1)
- STAT1 (signal transducer and activator of transcription 1)
- STAT2 (signal transducer and activator of transcription 2)
- STAT5A (signal transducer and activator of transcription 5A)
- STAT5B (signal transducer and activator of transcription 5B)
- STAT6 (signal transducer and activator of transcription 6)
- SUMO1 (small ubiquitin like modifier 1)
- SUMO2 (small ubiquitin like modifier 2)
- SUPT5H (SPT5 homolog, DSIF elongation factor subunit)
- TAL1 (TAL bHLH transcription factor 1, erythroid differentiation factor)
- TBP (TATA-box binding protein)
- TCF12 (transcription factor 12)
- TCF21 (transcription factor 21)
- TCF7 (transcription factor 7)
- TCF7L1 (transcription factor 7 like 1)
- TCF7L2 (transcription factor 7 like 2)
- TEAD1 (TEA domain transcription factor 1)
- TEAD4 (TEA domain transcription factor 4)
- TET2 (tet methylcytosine dioxygenase 2)
- TFAP2C (transcription factor AP-2 gamma)
- THAP11 (THAP domain containing 11)
- TTF2 (transcription termination factor 2)
- UBTF (upstream binding transcription factor)
- VDR (vitamin D receptor)
- VEZF1 (vascular endothelial zinc finger 1)
- WDR5 (WD repeat domain 5)
- XRN2 (5'-3' exoribonuclease 2)
- YAP1 (Yes1 associated transcriptional regulator)
- ZBTB17 (zinc finger and BTB domain containing 17)

Gene set: PMC6586626-41467 2019 10427 MOESM12 ESM.xlsx-BAF3-EGFR-TFs EGFR
Study: PMC6586626
